Organism: Homo sapiens
Source: MSigDB 2026.2.Hs, Human Phenotype Ontology

Members (39):
ACVR1 ATP1A2 CACNA1A COL2A1 COL6A2 DKK1 ERLIN2 FAS FHL1 GABRA1 GABRG2 GDF3 GDF6 HLA-DRB1 HSPB8 IRF3 LMNA MEOX1 MYH3 MYH7 MYL11 NDE1 NDUFS3 NEK9 NOG
PCDH19 PRRT2 PTPN22 SCN1A SCN1B SCN2A SCN9A SELENON TBK1 TICAM1 TLR3 TRAF3 TTN UNC93B1

Gene set: HP_ABNORMAL_NECK_PHYSIOLOGY
Abnormal neck physiology. Any functional anomaly of the neck region. []
Exact source: HP:0025669
